# Reduced tissue alpha-N-acetylglucosaminidase activity

Organism: Homo sapiens
Source: Human Phenotype Ontology gene annotations

Concentration or activity of alpha-N-acetylglucosaminidase (EC 3.2.1.50) below the lower limit of normal. This enzyme can be measured in multiple tissues including leukocytes and cultured fibroblasts. It is also known as alpha-acetylglucosaminidase, N-acetyl-alpha-D-glucosaminidase, N-acetyl-alpha-glucosaminidase, and alpha-D-2-acetamido-2-deoxyglucosidase.

Genes with this phenotype in their diseases (1):
- NAGLU (N-acetyl-alpha-glucosaminidase): mucopolysaccharidosis type 3B (OMIM:252920, 7/7)

Identifier: HP:6000360
Parent terms: is a Abnormal tissue enzyme concentration or activity
